MP_VENTRICULAR_HYPOPLASIA
Mus musculus, MSigDB 2026.2.Mm, Mammalian Phenotype Ontology

decrease in the number of normal cells in normal arrangement in the heart ventricle, typically resulting in decreased size

Exact source: MP:0000279

Members (98):
Shc1 Foxh1 Txnrd2 Nrg1 Hand1 Tead1 Rbpms Th Wnt5a Zfpm2 Mef2c Notch1 Prdm16 Fgf16 Grk2 Tmem67 Shroom3 Tab1 Ate1 Foxp1 Fendrr Wnk1 Mospd3 Gja1 Sc5d
Mapk11 Sec24b Ywhae Bmp10 Slc8a1 Foxm1 Gab1 Naca Calr Vcam1 Mecom Crebbp Sinhcaf Xirp2 Pdlim3 Men1 Jarid2 Nek8 Pard3 Med24 Smyd1 Ankrd17 Epo Hand2 Myl7
Ncoa6 Fadd Megf8 Slit2 Cntrl Wasf2 Gata4 Map3k3 Flrt2 Pitx2 Dll4 Tgfbr3 Ep300 Mmachc Egln1 Fgfr2 Rxra Rbp4 Lats2 Dnah5 Sap130 Zfp36l1 Gys1 Cfc1 Sptbn1
Itgav Mmp21 Tgfb2 Cyp51 Med1 Mycn Pparg Jup Nprl3 Fbln1 Nodal Atp2a2 Vegfa Rbpj Srsf5 Ttn Mapk7 Csnk2a1 Ubp1 Pkp2 Casz1 Epor Pbrm1
